# MELJUSO_SKIN

Organism: Homo sapiens
Source: Harmonizome dataset CCLE Cell Line Proteomics
Set type: cell line
Association: gene-cell line associations by differential expression of genes across cell lines
Measurement: protein expression by mass spectrometry

Cutaneous Melanoma cell line (Cancer Cell Line Encyclopedia)

Genes (298):
HDAC9, ALG10, PRSS23, ACTR6, SAPCD2, TLE5, GATM, CDAN1, BHLHE40, BMP2K, ESCO2, IL1RN, SIPA1L2, RIPK4, SULF2, GEMIN7, ACP2, CEP20, MAP3K2, ADCY6, RETREG2, AMACR, IP6K1, UPF3B, HMOX1,
WDR19, ANKZF1, CLIC5, MAP3K20, LRRC47, DPH5, SNX25, MGME1, LTBR, NSD1, BAG1, ATAD2B, SNAP25, CCDC186, MCRIP2, FBN1, SLC11A2, TMCO6, FOXO3, MAD2L1BP, CCDC92, ETFA, THAP12, STX4, RTN4,
CENPQ, OXLD1, SUGP1, AFAP1L2, EIF3G, VPS28, ANKRD22, ABCF2, HCK, SPOP, SESN2, MRPS12, RMDN2, LGALSL, SULT2B1, VAMP3, PLXNB3, PLXNB2, GLUD1, ME3, OAS1, RPL26L1, ELOVL5, TRA2B, C18orf32,
TMEM127, IDH2, SEC13, CNDP2, WRAP73, MED4, GATA2, NXN, ANXA11, PHC1, RNF213, WDR47, UBE3B, CLIP1, ALKBH4, DPEP1, TMX4, NR2F2, PACS2, HDHD3, B4GALT5, PDHB, ARID5B, CHAMP1, MED6,
ABCA3, ERGIC2, YAF2, CDK1, SF3B4, EIF4EBP2, PIK3R4, GRPEL1, BCS1L, CLINT1, ESYT2, RRP12, TAF8, PLSCR3, R3HDM2, SSR3, XPO7, TFG, GBP2, MYORG, DHX8, CLIC1, C1orf198, LETM1, CCNYL1,
ANO1, TTPAL, EFHD1, RAB43, MGP, TMEM214, PRMT1, NECTIN1, KCNN4, HGD, TANC1, TSFM, SERPINB4, CALB2, KAT14, SIRT5, CENPI, SSBP2, RBBP6, EPHA1, ACACA, HNRNPC, GTF3C1, TM9SF3, IPO5,
RIC8B, SCN11A, ENO2, PRDM2, IL10RB, CCNK, MEF2A, CCNY, ZNF326, DDR2, NMNAT3, KRT72, PCDHGC3, NME3, ZC3HAV1, AARS2, RPLP2, SLC44A2, PPHLN1, CRYBG3, WWC2, NDUFB8, NIBAN2, WARS1, NCOR2,
PMF1-BGLAP, PITPNB, TMX3, CEACAM1, BNIP3L, RAB1A, ATRX, PLEKHF1, RPL28, POLR3GL, MUC5B, CSNK1D, SLC38A1, CSNK2A1, SHARPIN, LETMD1, AGRN, COBLL1, LTBP2, POM121C, WAPL, AP4M1, CEP83, NEDD1, LAMP1,
NUP210, ACTBL2, LAMA2, SMARCC2, ILF3, AKAP11, VMA22, FAM111A, GFER, PURG, CDH13, CNIH4, RASSF7, CLASP1, STX18, POLR3D, UNC5B, NDUFAF1, PGM2, AKR1A1, TIMELESS, ATP2A3, SET, ANKRD16, ODF1,
MLXIP, ZFHX4, PTER, DDX11, COA7, SLC27A3, USP8, C17orf75, STMN2, PRKAG2, PGPEP1, UCKL1, ERP44, CAPN5, PLRG1, SFN, CTHRC1, XPA, NDUFS4, TMPPE, ARHGEF17, CLK2, SLC25A21, CCDC88B, RSF1,
RAB11FIP5, FAM133B, MAGOHB, ZC3H3, TTC13, NUCLEOLIN, EPN1, UNC13B, GPS2, RPP25L, INTS5, ANKRD49, ESYT1, YTHDF1, XRCC3, PAK1, TSR3, CDH11, MOCS2, SLC2A6, SPINT1, TNS4, ZNF185, SLC25A33, APLF,
SELENOH, BCL2L1, SART1, PYCR2, RPS8, ANXA9, TGFB1, CENPT, MAPK8, PRICKLE4, NHS, CEACAM5, ANKRD40, TAF6, PET117, ING2, HACD2, PSMD9, TOR1AIP2, CASP4, NDUFA5, KDELR3, PTPN18

Link: https://depmap.org/portal/cell_line/MELJUSO_SKIN
